dorsomedial nucleus, terminal part
Mus musculus, Enrichr library Allen Brain Atlas

Set type: genes expressed above or below the brain average in a brain structure
Resource: http://www.brain-map.org/

Up-regulated or higher (301):
Mlc1, Gpx3, Anapc4, Rps6ka6, Crtc3, Ms4a8a, Alkbh3, Rnh1, Mycbpap, Gpr85, Dcdc5, Acer3, Eif4a3, C21ORF62, Ar, Tmem160, Brd1, Ccdc15, Gpr171, Gtf2i, Surf4, Arr3, Col4a3, Agrp, C11ORF91,
Slc5a11, Kdm4b, Galns, Rnf128, Cnn2, Kcna5, Plagl1, Cited1, Anks6, Zdbf2, Stx3, Cfd, Slit2, Plxnc1, Ccdc138, Tex22, Popdc1, Accs, Magel2, Ripk3, Ets2, Mrgpre, Erp29, Rnase13, Pcsk1,
Lrch1, Fah, Sytl4, Zhx2, Tgfbr1, Glod5, Hdc, C2ORF49, Clcc1, Tac2, Zfp580, Nup155, Gsx1, Otp, Pdik1l, Vma22, Slc6a6, Plk4, Gpc4, Alpk3, Smc1b, Trim28, Rnf135, Cish, Kiss1,
Entrep1, Slc2a4, Cdhr2, Mpzl2, Cartpt, Nenf, Cdc25c, Lancl1, Dync2h1, Meox2, Sox11, Gpr101, Nlrc4, Abcc9, Krt17, P2ry6, Cnn1, Rps19, Odad1, Cd8b1, Asb4, Hoxa10, Plcd1, Efna5, Tmem97,
Nipal4, Gnas, Gzmk, Rhof, Ints8, Iah1, Ghrhr, Brd8, Stat5b, Trappc5, Mrgprx2, Aimp2, Sgpp1, Tbc1d10c, Gpr35, Sell, Spint2, C16ORF52, Grtp1, Pold2, Dock7, Fgfr3, Atp2c2, Pcsk1n, Cd86,
Tars1, Ido1, Ccnb1, Flt1, Calcr, Ccdc8, Pkd1, Itgb5, Pomc, Adcyap1, Bsx, Nr5a1, Atg10, Vim, Cyp1a1, Cln3, Gtf3c2, Prpsap2, Aff4, Nup210, Il6ra, Foxb1, Fkbp6, AW554918, Senp7,
Nynrin, Cdk20, Pmch, C11ORF85, Fbxl12, N4bp2, F8, Scg2, Adamts1, Eno4, Axl, Pgr, Coq8b, Kera, Dcbld1, Nlrp5, Cbx5, Lin28b, Kif6, Reg3g, Gnb2, Arl6, Mafk, Slamf1, Smad5,
Ptpro, Cd180, Sfxn1, Fzd5, Frat1, Itln1, C8ORF37, C14ORF180, Tmprss11d, Gna15, Rfx1, Sdc2, Gpr174, Tmem176b, Slc35e4, Gdpd2, Donson, Slc22a13, Marco, Cst11, Arhgap36, Psmg2, Cul7, Siglecl1, Tagln2,
Klhl10, Mki67, Lepr, Gabrq, Hook3, Thsd1, Pnlip, Esr1, Thap1, Tex28, Top3a, Rabl2, Hrh4, Nit2, Pcdhgc3, Tm9sf4, Lztfl1, Isl1, Vwa3a, Atoh1, Ddx55, Frg1, Rnps1, Syce1, Taf9b,
Ssbp4, Cyp26a1, Amigo2, Ssr1, Foxj3, Sdc4, Pla2g6, Pkp3, Plac1, Rfx7, Gask1a, Slc5a3, Sgcz, Tnrc6a, Aarsd1, Timp2, Rpl37a, Ears2, Wif1, Egf, Nipsnap3a, Sigirr, Fscn2, Sav1, Gpc3,
Sft2d2, Gal, G6pc1, Dpm3, Il13ra1, Dnajc16, Cd63, Arl10, Lars2, Baz2b, Dlx1, Fgf3, Hoxd10, Pdilt, Mesd, Tmem209, NAT6, Fcer1g, Msrb2, Peg10, Npy2r, Cd1d1, Parp12, Tmc6, Hdac7,
Rp1l1, Get1, Trim56, Pcdhgc4, C17ORF74, Grap2, Mtx2, Uck2, Zmym3, Pnma3, Rnf138, Esyt3, Itih3, C2ORF68, Fezf1, Rpl12, F3, Irf8, Hes7, Ccn4, Rbl1, Vil1, Prss50, Grin2d, Maob,
C19ORF43

Down-regulated or lower (300):
Jph1 Fabp2 Triobp Ift70b Hs6st1 Gpatch1 Aoc2 Ngrn Ccdc91 Far2 Mgst3 Cxxc5 Mtg1 Stk10 Stk38l C17ORF64 Retreg3 Uggt1 Rp2 Fam131b Rasgrp4 ZNF707 Kcnk6 Tbc1d30 Tmc2
Nploc4 C12ORF5 Timm10 A2ml1 Tprkb Actr6 Gnal Psmc1 Lpin3 Galnt6 Pds5a Tbl1xr1 Rbm3 Meis2 Septin2 Ndufaf4 Cyth3 C2ORF70 Pgp Pdzd7 Sfmbt2 Nup85 Map1lc3a C14ORF93 KIAA0586
Slc75a1 Rdm1 Fbxw7 Rc3h1 Them4 Rpain Prrt3 Upk1a Ybx2 Tmem170 Ttll11 Tas1r3 Sh3pxd2a Heatr3 Kctd18 Sgsh Adck2 Txndc8 Trim65 Angptl6 Zfp804a Pros1 Pou1f1 C1ORF131 Wdr7
Anapc11 Enpp6 Tmprss12 Gdap2 Rassf5 Myo6 Scn8a Psmb3 Gcsh Kcnk1 Ttc9 Gpr160 Cplx1 Glrx Treml2 Mrs2 Cfap57 Oxr1 MMP23B Gna12 Fcer1a Ube3c Golga1 Fndc5 Mphosph9
Lmnb1 Haao Tppp2 Aifm1 Tnf Hs1bp3 Klhl38 Jmjd4 Gemin7 Kcnc3 Stam Spa17 Zswim2 Ttc33 Ncapd3 Hoxb5 Krt222 Kctd6 Spsb3 Tmem151b Zfp212 Zwilch Pphln1 Micall1 Hcfc1r1
Pptc7 pc Ctnna2 Fn3k Nudt19 Fbxo27 Col18a1 Trim37 Ints5 Atp6v1e2 Rps19bp1 Efr3a Tktl2 Yrdc Ltb Pdzd2 Map3k13 C15ORF59 Adamts4 Actg2 Stard3 Supv3l1 Pax5 Rgs7bp Scrn3
Yipf2 Spry3 Virma Gpr135 Map2k6 Dusp23 Zfp90 Ttc39b Ube4b Skp2 Krt12 Ppp1r14a Pdss2 Stat2 Mtnr1b Tchhl1 Ugcg C15ORF61 Sntb1 TAS2R4 G0s2 C11ORF87 Lgi2 Ndufb6 Acad11
Slc25a40 Ttll4 Nek1 Tax1bp3 Ehd1 Tmem26 Or6k2 Nup188 ZNF397 Spag4 CDK11A CCT8L2 Ezh2 Rhot1 Igf1r Zmat4 Kcna1 Inpp5j Klrg1 Tmem41a Tmem63b Gtsf1l Gemin8 Oca2 Fbrsl1
St3gal6 Rab11fip5 Tyro3 Klrd1 Itgbl1 Rnf5 Slc6a8 Nek6 Itsn2 Ankrd7 Ncapd2 Shroom2 Trappc1 Taldo1 Gcdh Rassf3 Gstk1 Igfbp2 Clgn Mecr Polr1e Tmem151a Cacng7 Cpeb3 Fmr1
Rnf220 Cldn18 Timm8a1 KIAA1522 Il13 Mrpl3 Rapgef1 Asb13 Acox3 C17ORF99 Wdr38 Ppil3 Llgl1 Star Pdcd10 Gadd45gip1 Cldn16 Cgn Stap1 C4ORF36 Mindy3 Depdc1b Ccdc87 Extl2 Pcdhb6
Tmed5 Cerk Park7 Magi3 Lrrc8b Dpy19l1 Pkib UQCRHL Ppp1cb Ier5l Rtkn Gspt1 Ckm Hpgds Gucy1a2 Nhlrc1 Plch1 Mmgt1 Pigb Col11a2 Heg1 Polrmt Ube2g1 Cuedc1 Ankrd33b
Kcnj12 Peds1 Klhl4 Tmtc2 Tbc1d5 Sgk2 Scn1a Sntn Lrig2 ZNF688 Ano7 Nrip3 Lin52 Gphb5 Klhdc1 C17ORF67 Usp31 Poldip2 Klf13 Rimkla Ss18l2 Krt32 Pde6c Nkiras1 Fanca
